# GO0005882 intermediate filament

Organism: Rattus norvegicus
Source: miEAA, miRWalk GO mature

microRNAs (16):
rno-let-7a-5p, rno-let-7b, rno-let-7b-5p, rno-let-7c-5p, rno-let-7d-3p, rno-let-7i, rno-let-7i-5p, rno-miR-1-3p, rno-miR-129-5p, rno-miR-138-5p, rno-miR-185-5p, rno-miR-223-3p, rno-miR-320-3p, rno-miR-338-3p, rno-miR-382-5p, rno-miR-92a-3p
